# CTD-2007A10.1

Organism: Homo sapiens
Source: miEAA, NPInter mature

microRNAs (1):
- hsa-miR-106a-3p
